Vespa crabro: curated Gene Ontology annotations
Source: UniProt-GOA
Evidence codes: EXP inferred from experiment

extracellular region (cellular component, GO:0005576)
- P0CH87 (Phospholipase A1): located in, EXP PMID:15753912
- P01518 (Crabrolin): located in, EXP PMID:6206053
- P01516 (Mastoparan-C): located in, EXP PMID:6206053
